Organism: Caenorhabditis elegans
Source: Alliance of Genome Resources disease annotations
Evidence codes: IEA electronic annotation

Associated genes (1):
- kcc-2 (K+/Cl-Cotransporter): implicated via orthology, IEA based on SLC12A5 (Hsa)

Disease: developmental and epileptic encephalopathy 34
A developmental and epileptic encephalopathy characterized by infantile onset of refractory migrating focal seizures, developmental regression and severe global impairment that has material basis in homozygous or compound heterozygous mutation in the SLC12A5 gene on chromosome 20q12.
Identifier: DOID:0080460
Synonyms: DEE34; early infantile epileptic encephalopathy 34; EIEE34
Parent terms: is a early infantile epileptic encephalopathy; is a autosomal recessive disease; is a developmental and epileptic encephalopathy
